# 3-isopropylmalate dehydratase complex

Organism: Candida dubliniensis CD36
Source: Gene Ontology annotations
Aspect: cellular component
Evidence codes: IEA electronic annotation

A heterodimeric enzyme complex composed of subunits leuC and leuD. Catalyzes the isomerization between 2-isopropylmalate and 3-isopropylmalate, via the formation of 2-isopropylmaleate.

Genes annotated directly (1):
- LEU1 (3-isopropylmalate dehydratase): part of, IEA

Identifier: GO:0009316
Synonyms: isopropylmalate isomerase complex
Parent terms: is a catalytic complex; part of cytosol
